Organism: Mus musculus
Source: Mouse Genome Informatics, Mammalian Phenotype annotations of single-gene genotypes

Genes whose perturbation gives this phenotype (44):
- Ugt1a2 (UDP glucuronosyltransferase 1 family, polypeptide A2): Ugt1<tm1.1Afmu>/Ugt1<tm1.1Afmu> PMID:22094718
- Ccnd2 (cyclin D2): Ccnd2<tm1Wbg>/Ccnd2<tm1Wbg> PMID:10101126
- Reln (reelin): Reln<rl-4J>/Reln<rl-4J>
- Sema4c (sema domain, immunoglobulin domain (Ig), transmembrane domain (TM) and short cytoplasmic domain, (semaphorin) 4C): Sema4c<tm1Matl>/Sema4c<tm1Matl> PMID:21122816; Sema4c<tm1Matl>/Sema4c<+> PMID:21122816
- Afg3l2 (AFG3-like AAA ATPase 2): Afg3l2<Emv66>/Afg3l2<+> PMID:19625515
- Rora (RAR-related orphan receptor alpha): Rora<sg>/Rora<sg> PMID:13912552; Rora<tmgc26>/Rora<tmgc26> PMID:20722722; Rora<sg>/Rora<sg> PMID:641237; 1 more
- Clcc1 (chloride channel CLIC-like 1): Clcc1<m1J>/Clcc1<m1J> PMID:25698737
- Pura (purine rich element binding protein A): Pura<tm1Kkh>/Pura<tm1Kkh> PMID:12972605
- Plp1 (proteolipid protein (myelin) 1): Plp1<tm1.1Gow>/Y PMID:10818135
- stu (stumbler): stu/stu PMID:7225892
- Pou1f1 (POU domain, class 1, transcription factor 1): Pou1f1<dw-J>/Pou1f1<dw-J> PMID:9779941
- Atp1b2 (ATPase, Na+/K+ transporting, beta 2 polypeptide): Atp1b2<tm1Msch>/Atp1b2<tm1Msch> PMID:7525597
- Cp (ceruloplasmin): Cp<tm1Samd>/Cp<tm1Samd> PMID:12151537
- Krt1 (keratin 1): Krt1<tm1Tmm>/Krt1<tm1Tmm> PMID:23132931
- Ptf1a (pancreas specific transcription factor, 1a): Ptf1a<tm2Macd>/Ptf1a<tm2Macd> PMID:18198335
- Ap5z1 (adaptor-related protein complex 5, zeta 1 subunit): Ap5z1<tm1(KOMP)Wtsi>/Ap5z1<tm1(KOMP)Wtsi> PMID:30930081
- Gm2a (GM2 ganglioside activator protein): Gm2a<tm1Rlp>/Gm2a<tm1Rlp> PMID:9223328
- Grid2 (glutamate receptor, ionotropic, delta 2): Grid2<ho-Nancy>/Grid2<ho-Nancy> PMID:11672610; Grid2<Lc>/Grid2<ho-Nancy> PMID:12628171; Grid2<ho-4J>/Grid2<ho-4J> PMID:11672610; 1 more
- Tubb4a (tubulin, beta 4A class IVA): Tubb4a<em1Avan>/Tubb4a<em1Avan> PMID:32463361
- Cers2 (ceramide synthase 2): Cers2<Gt(S16-4B1)Sor>/Cers2<Gt(S16-4B1)Sor> PMID:19801672
- Myh10 (myosin, heavy polypeptide 10, non-muscle): Myh10<tm3Rsad>/Myh10<tm3Rsad> PMID:15034141
- Cbln1 (cerebellin 1 precursor protein): Cbln1<tm1Jim>/Cbln1<tm1Jim> PMID:16234806
- Ppt2 (palmitoyl-protein thioesterase 2): Ppt2<tm1Hof>/Ppt2<tm1Hof> PMID:14528005
- Pex2 (peroxisomal biogenesis factor 2): Pex2<tm1Plf>/Pex2<tm1Plf> PMID:12746876
- Rpl27a (ribosomal protein L27A): Rpl27a<Sfa>/Rpl27a<+> PMID:21674502
- Cntn1 (contactin 1): Cntn1<tm1Brns>/Cntn1<tm1Brns> PMID:10595523
- Agtpbp1 (ATP/GTP binding protein 1): Agtpbp1<pcd>/Agtpbp1<pcd> PMID:1061118; Agtpbp1<pcd-3J>/Agtpbp1<pcd-3J> PMID:11884758
- Ass1 (argininosuccinate synthetase 1): Ass1<bar>/Ass1<fold> PMID:20724589
- Casp3 (caspase 3): Casp3<tm1Flv>/Casp3<tm1Flv> PMID:8934524
- Ctnna2 (catenin alpha 2): Ctnna2<cdf>/Ctnna2<cdf> PMID:9060409
- Ahi1 (Abelson helper integration site 1): Ahi1<tm1Jgg>/Ahi1<tm1Jgg> PMID:21623382
- Dab1 (disabled 1): Dab1<tm2Cpr>/Dab1<tm2Cpr> PMID:10959835; Dab1<scm-6J>/Dab1<scm-6J>
- Kcnj6 (potassium inwardly-rectifying channel, subfamily J, member 6): Kcnj6<wv>/Kcnj6<wv>; Kcnj6<wv>/Kcnj6<wv> PMID:2723742; Kcnj6<wv>/Kcnj6<wv> PMID:9520333; 1 more
- En2 (engrailed 2): En2<tm1Alj>/En2<tm1Alj> PMID:7909289
- Atp7a (ATPase, copper transporting, alpha polypeptide): Atp7a<Mo-Tohm>/Atp7a<+> PMID:16338116
- Serpine2 (serine (or cysteine) peptidase inhibitor, clade E, member 2): Serpine2<tm1Dmn>/Serpine2<tm1Dmn> PMID:17409116
- Mecp2 (methyl CpG binding protein 2): Mecp2<tm1Vnar>/Y PMID:20163734; Mecp2<tm1.1Vnar>/Mecp2<tm1.1Vnar>
- Plxnb2 (plexin B2): Plxnb2<tm1Matl>/Plxnb2<tm1Matl> PMID:17409257
- Psap (prosaposin): Psap<tm2.1Juma>/Psap<tm2.1Juma> PMID:20175216; Psap<tm1Suz>/Psap<tm2.1Juma> PMID:20175216
- Tmem176b (transmembrane protein 176B): Tmem176b<tm1Tto>/Tmem176b<tm1Tto> PMID:16814752
- Mthfr (methylenetetrahydrofolate reductase): Mthfr<tm1Rzn>/Mthfr<tm1Rzn> PMID:11181567
- Fzd4 (frizzled class receptor 4): Fzd4<tm1Nat>/Fzd4<tm1Nat> PMID:11425903
- Unc5c (unc-5 netrin receptor C): Unc5c<rcm>/Unc5c<rcm> PMID:1401878; Unc5c<rcm>/Unc5c<rcm> PMID:9550145
- Aifm1 (apoptosis-inducing factor, mitochondrion-associated 1): Aifm1<Hq>/Aifm1<Hq> PMID:12353028; Aifm1<Hq>/Y PMID:12353028

Further genes annotated to more specific terms (45):
Htra2, Rb1, Astn1, Cit, Cacna1a, nd, Usp14, Apc2, Mast1, Bicd2, Lyst, Cstb, Adgrg1, Neurod4, Pax6, Pomk, Nfia, Plxna2, mea, Cdk5r1, Nr1d1, Hivep2, Pdyn, Rnu2-8, Gas1,
Abl1, Atm, Grin2c, Wdr81, Hgs, Rogdi, Wwox, Nfib, Atp2b2, Acp2, Sorcs2, bella, Kndc1, Scn8a, Pianp, Trp53, Prkab1, Akt3, Lgi1, Tnik

Phenotype: abnormal cerebellar granule layer morphology
any structural anomaly of the innermost cortical layer of the cerebellum; contains densely packed small neurons, mostly granule cells with some Golgi cells are found at the outer border
Identifier: MP:0000886
Synonyms: abnormal granule layer morphology; abnormal internal granule cell layer morphology; abnormal internal granule layer morphology
Parent terms: is a abnormal cerebellar layer morphology
Child terms with annotated genes: absent cerebellar granule layer (4); abnormal cerebellar granule cell morphology (48); abnormal cerebellar glomerulus morphology (1); thin cerebellar granule layer (18); abnormal cerebellar Golgi cell morphology (2)
